# Neurodegenerative Diseases [unspecific]

Organism: Homo sapiens
Source: miEAA, HMDD precursor

microRNAs (15):
hsa-let-7b, hsa-mir-132, hsa-mir-139, hsa-mir-144, hsa-mir-146a, hsa-mir-181a-2, hsa-mir-203a, hsa-mir-328, hsa-mir-337, hsa-mir-338, hsa-mir-342, hsa-mir-367, hsa-mir-4306, hsa-mir-663a, hsa-mir-96
